Organism: Homo sapiens
Source: Enrichr library CellMarker Augmented 2021
Set type: marker genes of a cell type
Resource: http://biocc.hrbmu.edu.cn/CellMarker/

Genes (95):
LY6G6E TSPAN32 CSF3R FCN1 RASGRP4 TRIM58 TUBB1 RGS18 ADGRG3 MEFV GYPB AHSP MPL GFI1B MCEMP1 CLC HBD PPBP R3HDM4 DEFA1 PTP4A2P2 KLF1 GP9 RETN HBG2
DYTN GATA1 HBM NFE2 LILRA2 HBA1 PRAM1 HBA2 SCGB1C2 DEFA3 GP1BB TSPAN16 CLEC1B TMEM91 PROK2 DEFA4 MS4A3 NRGN VSTM1 FCHO1 CFP TREML1 LGALS12 CABP5 PCP2
P2RX1 AQP10 BEND2 HBG1 DDX11L10 GP6 EPB42 IFIT1B CXCR2 CMTM2 C11orf21 SCGB1C1 RASGRP2 CEACAM4 PADI4 PF4V1 S100A12 OR2W3 NT5M NLRP12 ALAS2 MFSD2B HBQ1 PRSS57 SLC25A37
CMTM5 DDX11L9 ACRBP DOK3 PTCRA ITGA2B SPDYC PF4 GP1BA ALOX12 TRPC2 DEFA1B SLFN14 CXCR2P1 ARRB2 LY6G6F HEMGN PGLYRP1 SLC4A1 TAL1

Gene list: Platelet:Peripheral Blood
